Cell type: Type III taste bud cell, Taste bud
Species: Mus musculus
Database: CellMarker 2.0
Cell Ontology: CL:0002285
Papers: Mash1-expressing cells could differentiate to type III cells in adult mouse taste buds. Anatomical science international 2018 (PMID 29525940)
Tissue: Taste bud
Condition: normal

Marker genes (5):
- Snap25 (synaptosomal-associated protein 25): experiment (PMID 29525940)
- GAD67: experiment (PMID 29525940)
- Ca4 (carbonic anhydrase 4): experiment (PMID 29525940)
- Ncam1 (neural cell adhesion molecule 1): experiment (PMID 29525940)
- Ddc (dopa decarboxylase): experiment (PMID 29525940)
